Organism: Rattus norvegicus
Source: Gene Ontology annotations
Aspect: cellular component
Evidence codes: ISO sequence orthology; ISS sequence or structural similarity

Genes annotated directly (1):
- Bax (BCL2 associated X, apoptosis regulator): part of, ISS; ISO

GO term: BAX complex
An oligomeric protein complex consisting of BAX, a member of the Bcl-2 family of anti- and proapoptotic regulators.
Identifier: GO:0097144
Parent terms: is a Bcl-2 family protein complex
